Phenotype: Gastroesophageal reflux (part 2 of 2)
Species: Homo sapiens
Database: Human Phenotype Ontology gene annotations
Description: A condition in which the stomach contents leak backwards from the stomach into the esophagus through the lower esophageal sphincter.
Identifier: HP:0002020
Synonyms: Acid reflux; Acid reflux disease; Gastro-esophageal reflux; Gastro-oesophageal reflux; Gastroesophageal reflux disease; GERD
Parent terms: is a Abnormal esophagus physiology

Genes with this phenotype in their diseases, continued:
- LTBP4 (latent transforming growth factor beta binding protein 4): cutis laxa with severe pulmonary, gastrointestinal and urinary anomalies (OMIM:613177, 1/4)
- LUZP1: 1p36 deletion syndrome (ORPHA:1606, frequent)
- LYRM4: combined oxidative phosphorylation deficiency 19 (OMIM:615595, 1/2)
- MAB21L1: Cerebello-oculo-facio-genital syndrome (ORPHA:495875, occasional)
- MAGEL2: Schaaf-Yang syndrome (ORPHA:398069, frequent); Schaaf-Yang syndrome (OMIM:615547)
- MAP1B: Periventricular nodular heterotopia (ORPHA:98892, very frequent)
- MAP2K1 (mitogen-activated protein kinase kinase 1): cardiofaciocutaneous syndrome 1 (OMIM:115150)
- MAP2K2: cardiofaciocutaneous syndrome 1 (OMIM:115150)
- MAP3K7: frontometaphyseal dysplasia 2 (OMIM:617137, occasional); cardiospondylocarpofacial syndrome (OMIM:157800, 5/6)
- MAPK1: Noonan syndrome 13 (OMIM:619087, 1/7)
- MARK2: autosomal dominant intellectual developmental disorder 76 (OMIM:621285, 1/27)
- MAU2: Cornelia de Lange syndrome 7 (OMIM:621570, 2/16); Cornelia de Lange syndrome (ORPHA:199, very frequent)
- MBD5: intellectual developmental disorder, autosomal dominant 1 (OMIM:156200, 1/2)
- MCEE: methylmalonic acidemia due to methylmalonyl-CoA epimerase deficiency (OMIM:251120, 1/1)
- MDGA2: Non-specific early-onset epileptic encephalopathy (ORPHA:442835, occasional)
- MECP2: severe neonatal-onset encephalopathy with microcephaly (OMIM:300673); Rett syndrome (OMIM:312750, 212/455); intellectual developmental disorder, X-linked, syndromic, Lubs type (OMIM:300260); 1 more
- MED12: FG syndrome type 1 (ORPHA:93932, occasional)
- MED12L: Nizon-Isidor syndrome (OMIM:618872, 2/7)
- MED16: Guillouet-Gordon syndrome (OMIM:621220, 1/1)
- MED25: congenital cataract-microcephaly-nevus flammeus simplex-severe intellectual disability syndrome (OMIM:616449, 1/5)
- MEGF10: MEGF10-related myopathy (OMIM:614399, 3/10)
- MEIS2: cardiac malformation, cleft lip/palate, microcephaly, and digital anomalies (OMIM:600987, 1/1)
- MEN1: Multiple endocrine neoplasia type 1 (ORPHA:652, frequent)
- METTL27: Williams syndrome (ORPHA:904, occasional)
- MGAT2: MGAT2-CDG (ORPHA:79329, occasional)
- MID1: X-linked Opitz G/BBB syndrome (OMIM:300000)
- MIF: Cystic fibrosis (ORPHA:586, occasional)
- MLXIPL: Williams-Beuren syndrome (OMIM:194050, frequent)
- MMP1: Autosomal recessive generalized dystrophic epidermolysis bullosa, severe form (ORPHA:79408, occasional)
- MMP23B: 1p36 deletion syndrome (ORPHA:1606, frequent)
- MPV17 (mitochondrial inner membrane protein MPV17): mitochondrial DNA depletion syndrome 6 (hepatocerebral type) (OMIM:256810, 3/7)
- MRPS34: combined oxidative phosphorylation deficiency 32 (OMIM:617664, 1/6)
- MSL3: Basilicata-Akhtar syndrome (OMIM:301032, 8/16)
- MSR1: Barrett esophagus (OMIM:614266)
- MT-ATP6: Familial infantile bilateral striatal necrosis (ORPHA:225154, occasional)
- MUC5B: Idiopathic pulmonary fibrosis (ORPHA:2032, frequent)
- MYH11: visceral myopathy 2 (OMIM:619350, 5/8)
- MYMK: Carey-Fineman-Ziter syndrome 1 (OMIM:254940)
- MYO1H: central hypoventilation syndrome, congenital, 2, and autonomic dysfunction (OMIM:619482, 1/3)
- MYT1L: MYT1L-related developmental delay-intellectual disability-obesity syndrome (ORPHA:647799, occasional)
- NACC1: neurodevelopmental disorder with epilepsy, cataracts, feeding difficulties, and delayed brain myelination (OMIM:617393, 1/7)
- NALCN: congenital contractures of the limbs and face, hypotonia, and developmental delay (OMIM:616266, 9/11); Congenital limbs-face contractures-hypotonia-developmental delay syndrome (ORPHA:562528, frequent); hypotonia, infantile, with psychomotor retardation and characteristic facies 1 (OMIM:615419)
- NCF1: Williams syndrome (ORPHA:904, occasional)
- NDUFA13: mitochondrial complex I deficiency, nuclear type 28 (OMIM:618249, 1/2)
- NECAP1: Non-specific early-onset epileptic encephalopathy (ORPHA:442835, occasional)
- NEDD4L: Periventricular nodular heterotopia (ORPHA:98892, very frequent)
- NEXMIF: X-linked intellectual disability, Cantagrel type (OMIM:300912, 4/9); X-linked intellectual disability, Cantagrel type (ORPHA:85277, frequent)
- NFIX: 19p13.3 microduplication syndrome (ORPHA:447980, occasional)
- NIPBL: Cornelia de Lange syndrome 1 (OMIM:122470, 25/40); Cornelia de Lange syndrome (ORPHA:199, very frequent)
- NODAL: Midline interhemispheric variant of holoprosencephaly (ORPHA:93926, frequent); Lobar holoprosencephaly (ORPHA:93924, frequent); Alobar holoprosencephaly (ORPHA:93925, frequent); 1 more
- NONO (non-POU domain containing octamer binding): intellectual developmental disorder, X-linked, syndromic 34 (OMIM:300967, 1/3); Macrocephaly-intellectual disability-left ventricular non compaction syndrome (ORPHA:466791, occasional)
- NOS1: Idiopathic achalasia (ORPHA:930, frequent)
- NPHS1: congenital nephrotic syndrome, Finnish type (OMIM:256300)
- NRCAM: neurodevelopmental disorder with neuromuscular and skeletal abnormalities (OMIM:619833, 1/9)
- NRXN1: Pitt-Hopkins-like syndrome 2 (OMIM:614325)
- NSD1: Sotos syndrome (ORPHA:821, occasional); Sotos syndrome (OMIM:117550, 1/1)
- NSD2: Wolf-Hirschhorn syndrome (OMIM:194190)
- NTRK2 (neurotrophic receptor tyrosine kinase 2): Non-specific early-onset epileptic encephalopathy (ORPHA:442835, occasional)
- NUP214 (nucleoporin 214): encephalopathy, acute, infection-induced, susceptibility to, 9 (OMIM:618426, 2/3)
- NUP54: Familial infantile bilateral striatal necrosis (ORPHA:225154, occasional)
- NUP62: Familial infantile bilateral striatal necrosis (ORPHA:225154, occasional)
- NUS1: Non-specific early-onset epileptic encephalopathy (ORPHA:442835, occasional)
- OCRL: Oculocerebrorenal syndrome of Lowe (ORPHA:534, occasional)
- ORC1: Meier-Gorlin syndrome 1 (OMIM:224690)
- ORC4: Meier-Gorlin syndrome 2 (OMIM:613800)
- ORC6: Meier-Gorlin syndrome 3 (OMIM:613803)
- PACS1: Schuurs-Hoeijmakers syndrome (ORPHA:329224, occasional)
- PACS2: Non-specific early-onset epileptic encephalopathy (ORPHA:442835, occasional)
- PAK1: intellectual developmental disorder with macrocephaly, seizures, and speech delay (OMIM:618158, 1/2)
- PAN2: developmental delay with variable cardiac and renal congenital anomalies and dysmorphic facies (OMIM:621384, 1/1)
- PARN: Idiopathic pulmonary fibrosis (ORPHA:2032, frequent)
- PARS2: Non-specific early-onset epileptic encephalopathy (ORPHA:442835, occasional)
- PCGF2: turnpenny-fry syndrome (OMIM:618371, 6/13)
- PDHA1: Pyruvate dehydrogenase E1-alpha deficiency (ORPHA:79243, occasional)
- PDPN: 1p36 deletion syndrome (ORPHA:1606, frequent)
- PGM3: PGM3-CDG (ORPHA:443811, very rare)
- PHGDH: 3-phosphoglycerate dehydrogenase deficiency, infantile/juvenile form (ORPHA:79351, occasional)
- PHIP: PHIP-related behavioral problems-intellectual disability-obesity-dysmorphic features syndrome (ORPHA:589905, occasional)
- PHOX2B: Haddad syndrome (ORPHA:99803, frequent)
- PI4KA: Bilateral perisylvian polymicrogyria (ORPHA:98889, occasional)
- PIEZO1 (piezo type mechanosensitive ion channel component 1 (Er blood group)): lymphatic malformation 6 (OMIM:616843)
- PIEZO2: arthrogryposis, distal, with impaired proprioception and touch (OMIM:617146, 2/11)
- PIGN: multiple congenital anomalies-hypotonia-seizures syndrome 1 (OMIM:614080); Fryns syndrome (ORPHA:2059, occasional); Multiple congenital anomalies-hypotonia-seizures syndrome (ORPHA:280633, frequent)
- PIGT: Intellectual disability-seizures-hypophosphatasia-ophthalmic-skeletal anomalies syndrome (ORPHA:369837, occasional)
- PIK3CD (phosphatidylinositol-4,5-bisphosphate 3-kinase catalytic subunit delta): Combined immunodeficiency with facio-oculo-skeletal anomalies (ORPHA:221139, frequent)
- PLCH1: Alobar holoprosencephaly (ORPHA:93925, frequent)
- POGZ: intellectual disability-microcephaly-strabismus-behavioral abnormalities syndrome (OMIM:616364, 6/43); White-Sutton syndrome (ORPHA:468678, occasional)
- POLG: Mitochondrial neurogastrointestinal encephalomyopathy (ORPHA:298, very frequent); Autosomal dominant progressive external ophthalmoplegia (ORPHA:254892, occasional)
- POLG2: Autosomal dominant progressive external ophthalmoplegia (ORPHA:254892, occasional); progressive external ophthalmoplegia with mitochondrial DNA deletions, autosomal dominant 4 (OMIM:610131, occasional)
- POLR2A: neurodevelopmental disorder with hypotonia and variable intellectual and behavioral abnormalities (OMIM:618603, 6/14)
- POR: Congenital adrenal hyperplasia due to cytochrome P450 oxidoreductase deficiency (ORPHA:95699, very rare)
- PORCN: Focal dermal hypoplasia (ORPHA:2092, occasional)
- PPFIA3: PPFIA3-related neurodevelopmental disorder (OMIM:621122, 2/6)
- PPM1D: intellectual developmental disorder with gastrointestinal difficulties and high pain threshold (OMIM:617450, 10/13)
- PPP2R5C: Houge-Janssens syndrome 4 (OMIM:621185, 1/1)
- PPP3CA: Non-specific early-onset epileptic encephalopathy (ORPHA:442835, occasional)
- PRDM13 (PR/SET domain 13): pontocerebellar hypoplasia, IIA 17 (OMIM:619909, 2/8)
- PRDM16: 1p36 deletion syndrome (ORPHA:1606, frequent)
- PRKCSH: Isolated polycystic liver disease (ORPHA:2924, occasional)
- PRKCZ: 1p36 deletion syndrome (ORPHA:1606, frequent)
- PRMT7: short stature-brachydactyly-obesity-global developmental delay syndrome (OMIM:617157, 1/1)
- PRUNE1: PRUNE1-related neurological syndrome (ORPHA:544469, very frequent)
- PSAP: Infantile Krabbe disease (ORPHA:206436, occasional)
- PSPH: 3-phosphoserine phosphatase deficiency, infantile/juvenile form (ORPHA:79350, occasional)
- PTCH1: Midline interhemispheric variant of holoprosencephaly (ORPHA:93926, frequent); Lobar holoprosencephaly (ORPHA:93924, frequent); Alobar holoprosencephaly (ORPHA:93925, frequent); 1 more
- PUF60: 8q24.3 microdeletion syndrome (ORPHA:508488, occasional)
- PYCR1: autosomal recessive cutis laxa type 2B (OMIM:612940, 1/4)
- RAD21: Cornelia de Lange syndrome 4 (OMIM:614701, 2/5); Cornelia de Lange syndrome (ORPHA:199, very frequent)
- RAI1: 17p11.2 microduplication syndrome (ORPHA:1713, frequent); Potocki-Lupski syndrome (OMIM:610883); Smith-Magenis syndrome (ORPHA:819, frequent); 1 more
- RARS2: pontocerebellar hypoplasia type 6 (OMIM:611523, 1/3)
- RBSN: congenital myelofibrosis with anemia, neutropenia, developmental delay, and ocular abnormalities (OMIM:620939, 1/3)
- RERE (arginine-glutamic acid dipeptide repeats): 1p36 deletion syndrome (ORPHA:1606, frequent); RERE-related neurodevelopmental syndrome (ORPHA:494344, occasional); neurodevelopmental disorder with or without anomalies of the brain, eye, or heart (OMIM:616975, 3/10)
- RET: Haddad syndrome (ORPHA:99803, frequent)
- RETREG1: neuropathy, hereditary sensory and autonomic, type 2A (OMIM:201300)
- RFC2: Williams syndrome (ORPHA:904, occasional)
- RHBDF2: Palmoplantar keratoderma-esophageal carcinoma syndrome (ORPHA:2198, frequent)
- RMP64: anauxetic dysplasia 3 (OMIM:618853, 3/5)
- RNF125: Tenorio syndrome (OMIM:616260, 1/6)
- RNU2-2: developmental and epileptic encephalopathy 119 (OMIM:621304, 1/8)
- RNU4-2: neurodevelopmental disorder with hypotonia, brain anomalies, distinctive facies, and absent language (OMIM:620851, 26/55)
- RNU4ATAC: microcephalic osteodysplastic primordial dwarfism type I (OMIM:210710, 1/10)
- RNU5B-1: neurodevelopmental disorder with seizures and joint laxity (OMIM:621302, 1/6)
- RPL10: X-linked intellectual disability-cerebellar hypoplasia-spondylo-epiphyseal dysplasia syndrome (ORPHA:459070, frequent); intellectual developmental disorder, X-linked, syndromic 35 (OMIM:300998, 4/7); X-linked microcephaly-growth retardation-prognathism-cryptorchidism syndrome (ORPHA:435938, obligate)
- RREB1: 22q11.2 deletion syndrome (ORPHA:567, occasional)
- RRM2B: Mitochondrial neurogastrointestinal encephalomyopathy (ORPHA:298, very frequent); Autosomal dominant progressive external ophthalmoplegia (ORPHA:254892, occasional)
- RTEL1: Idiopathic pulmonary fibrosis (ORPHA:2032, frequent)
- SALL1: Townes-Brocks syndrome 1 (OMIM:107480)
- SAMD9: MIRAGE syndrome (OMIM:617053, 1/11)
- SATB1: KOHLSCHUTTER-TONZ SYNDROME-LIKE (OMIM:619229, 3/25)
- SATB2: SATB2-associated syndrome due to a pathogenic variant (ORPHA:576283, occasional)
- SCN1A: Non-specific early-onset epileptic encephalopathy (ORPHA:442835, occasional)
- SCN3A (sodium voltage-gated channel alpha subunit 3): Non-specific early-onset epileptic encephalopathy (ORPHA:442835, occasional)
- SCN8A: Non-specific early-onset epileptic encephalopathy (ORPHA:442835, occasional)
- SCN9A: neuropathy, hereditary sensory and autonomic, type 2A (OMIM:201300)
- SEC23A: craniolenticulosutural dysplasia (OMIM:607812, occasional)
- SEC24C: 22q11.2 deletion syndrome (ORPHA:567, occasional)
- SEC31A: neurodevelopmental disorder with spastic quadriplegia, optic atrophy, seizures, and structural brain anomalies (OMIM:618651, 2/2)
- SEC63: Isolated polycystic liver disease (ORPHA:2924, occasional)
- SEMA3E: CHARGE syndrome (ORPHA:138, frequent)
- SEPSECS: Pontocerebellar hypoplasia type 2 (ORPHA:2524, frequent)
- SERPINA1: Cystic fibrosis (ORPHA:586, occasional)
- SFTPA1: Idiopathic pulmonary fibrosis (ORPHA:2032, frequent)
- SFTPA2: Idiopathic pulmonary fibrosis (ORPHA:2032, frequent)
- SFTPC: Idiopathic pulmonary fibrosis (ORPHA:2032, frequent)
- SGSM3: autosomal recessive intellectual developmental disorder 84 (OMIM:620401, 2/13)
- SH2B1: Proximal 16p11.2 microdeletion syndrome (ORPHA:261197, occasional)
- SHANK3: Phelan-McDermid syndrome (OMIM:606232, frequent)
- SHH: Midline interhemispheric variant of holoprosencephaly (ORPHA:93926, frequent); Lobar holoprosencephaly (ORPHA:93924, frequent); Alobar holoprosencephaly (ORPHA:93925, frequent); 1 more
- SI: Congenital sucrase-isomaltase deficiency (ORPHA:35122, frequent)
- SIAH1: Buratti-Harel syndrome (OMIM:619314, 4/5)
- SIN3A: chromosome 15q24 deletion syndrome (OMIM:613406, 1/11)
- SIX3: Midline interhemispheric variant of holoprosencephaly (ORPHA:93926, frequent); Lobar holoprosencephaly (ORPHA:93924, frequent); Alobar holoprosencephaly (ORPHA:93925, frequent); 1 more
- SKI: 1p36 deletion syndrome (ORPHA:1606, frequent); Shprintzen-Goldberg syndrome (ORPHA:2462, occasional); Shprintzen-Goldberg syndrome (OMIM:182212, 4/37)
- SLC11A1: Cystic fibrosis (ORPHA:586, occasional)
- SLC12A2 (solute carrier family 12 member 2): Kilquist syndrome (OMIM:619080, 1/1)
- SLC13A5: Non-specific early-onset epileptic encephalopathy (ORPHA:442835, occasional)
- SLC19A2: thiamine-responsive megaloblastic anemia syndrome (OMIM:249270, occasional)
- SLC1A2: Non-specific early-onset epileptic encephalopathy (ORPHA:442835, occasional)
- SLC1A4: Spastic tetraplegia-thin corpus callosum-progressive postnatal microcephaly syndrome (ORPHA:447997, occasional)
- SLC25A24: Fontaine progeroid syndrome (OMIM:612289)
- SLC25A4: Autosomal dominant progressive external ophthalmoplegia (ORPHA:254892, occasional)
- SLC26A9: Cystic fibrosis (ORPHA:586, occasional)
- SLC2A10: Arterial tortuosity syndrome (ORPHA:3342, occasional)
- SLC35A2: SLC35A2-CDG (ORPHA:356961, very rare); SLC35A2-congenital disorder of glycosylation (OMIM:300896, occasional)
- SLC37A4: congenital disorder of glycosylation, type IIw (OMIM:619525, 1/1)
- SLC38A3: Non-specific early-onset epileptic encephalopathy (ORPHA:442835, occasional); developmental and epileptic encephalopathy 102 (OMIM:619881, 2/10)
- SLC46A1: Hereditary folate malabsorption (ORPHA:90045, frequent)
- SLC6A14: Cystic fibrosis (ORPHA:586, occasional)
- SLC6A3: Infantile dystonia-parkinsonism (ORPHA:238455, frequent); classic dopamine transporter deficiency syndrome (OMIM:613135)
- SLC6A5: Hereditary hyperekplexia (ORPHA:3197, very frequent); hyperekplexia 3 (OMIM:614618, 1/6)
- SLC9A3: Cystic fibrosis (ORPHA:586, occasional)
- SLC9A6: Christianson syndrome (ORPHA:85278, frequent)
- SMARCA2: blepharophimosis-impaired intellectual development syndrome (OMIM:619293, 4/13)
- SMC1A: Cornelia de Lange syndrome 2 (OMIM:300590); developmental and epileptic encephalopathy, 85, with or without midline brain defects (OMIM:301044, 1/1); Cornelia de Lange syndrome (ORPHA:199, very frequent); 1 more
- SMC3: Cornelia de Lange syndrome 3 (OMIM:610759, 11/16); Cornelia de Lange syndrome (ORPHA:199, very frequent)
- SMC5: Atelis syndrome 2 (OMIM:620185, 1/4)
- SMG9: heart and brain malformation syndrome (OMIM:616920)
- SNRPB: cerebrocostomandibular syndrome (OMIM:117650)
- SON: ZTTK syndrome (ORPHA:500150, occasional)
- SOX5: Developmental and speech delay due to SOX5 deficiency (ORPHA:313892, occasional)
- SPEN: 1p36 deletion syndrome (ORPHA:1606, frequent); Radio-Tartaglia syndrome (OMIM:619312, 3/32)
- SPOP: Nabais Sa-de Vries Syndrome, Type 2 (OMIM:618829, 2/5)
- SPOUT1: neurodevelopmental disorder with poor growth, seizures, and brain abnormalities (OMIM:621154, 2/2)
- SPTAN1: developmental and epileptic encephalopathy, 5 (OMIM:613477, 2/3)
- SPTBN4: neurodevelopmental disorder with hypotonia, neuropathy, and deafness (OMIM:617519, 3/3)
- SPTLC1: Hereditary sensory and autonomic neuropathy type 1 (ORPHA:36386, occasional)
- SPTLC2 (serine palmitoyltransferase long chain base subunit 2): Hereditary sensory and autonomic neuropathy type 1 (ORPHA:36386, occasional)
- SPTSSA: spastic paraplegia 90A, autosomal dominant (OMIM:620416, 1/2); spastic paraplegia 90B, autosomal recessive (OMIM:620417, 1/1)
- SRCAP: developmental delay, hypotonia, musculoskeletal defects, and behavioral abnormalities (OMIM:619595); Floating-Harbor syndrome (ORPHA:2044, occasional)
- SRPX2: Bilateral perisylvian polymicrogyria (ORPHA:98889, occasional)
- SSR4: SSR4-CDG (ORPHA:370927, very frequent)
- STAC3: Native American myopathy (ORPHA:168572, frequent)
- STAG1 (STAG1 cohesin complex component): STAG1-related intellectual disability-facial dysmorphism-gastroesophageal reflux syndrome (ORPHA:502434, frequent); intellectual developmental disorder, autosomal dominant 47 (OMIM:617635, 9/17)
- STAG2: Alobar holoprosencephaly (ORPHA:93925, frequent); Holoprosencephaly 13, X-linked (OMIM:301043, 1/12); Semilobar holoprosencephaly (ORPHA:220386, frequent)
- STAT3: hyper-IgE recurrent infection syndrome 1, autosomal dominant (OMIM:147060, 29/70); Autosomal dominant hyper-IgE syndrome due to STAT3 deficiency (ORPHA:2314, frequent)
- STAT6: hyper-IgE syndrome 6, autosomal dominant, with recurrent infections (OMIM:620532, 4/16)
- STIL: Midline interhemispheric variant of holoprosencephaly (ORPHA:93926, frequent); Lobar holoprosencephaly (ORPHA:93924, frequent); Alobar holoprosencephaly (ORPHA:93925, frequent); 1 more
- STN1: Idiopathic pulmonary fibrosis (ORPHA:2032, frequent)
- STX1A: Cystic fibrosis (ORPHA:586, occasional); Williams syndrome (ORPHA:904, occasional)
- SUCLA2 (succinate-CoA ligase ADP-forming subunit beta): mitochondrial DNA depletion syndrome, encephalomyopathic form with methylmalonic aciduria (OMIM:612073, 1/2)
- SUCLG1: Fatal infantile lactic acidosis with methylmalonic aciduria (ORPHA:17, occasional)
- SUPT16H: neurodevelopmental disorder with dysmorphic facies and thin corpus callosum (OMIM:619480, 1/5)
- SV2A: developmental and epileptic encephalopathy 113 (OMIM:620772, 1/2)
- SYNGAP1: Non-specific early-onset epileptic encephalopathy (ORPHA:442835, occasional)
- SYNJ1: Non-specific early-onset epileptic encephalopathy (ORPHA:442835, occasional)
- SYT1: infantile hypotonia-oculomotor anomalies-hyperkinetic movements-developmental delay syndrome (OMIM:618218, 4/11); Infantile hypotonia-oculomotor anomalies-hyperkinetic movements-developmental delay syndrome (ORPHA:522077, frequent)
- SZT2: Non-specific early-onset epileptic encephalopathy (ORPHA:442835, occasional)
- TAF1: intellectual developmental disorder, X-linked, syndromic 33 (OMIM:300966, 4/9)
- TBC1D24: DOORS syndrome (ORPHA:79500, occasional)
- TBL2: Williams syndrome (ORPHA:904, occasional)
- TBX1: 22q11.2 deletion syndrome (ORPHA:567, occasional); DiGeorge syndrome (OMIM:188400, 6/78)
- TBX4: 17q23.1q23.2 microdeletion syndrome (ORPHA:261279, occasional)
- TCEAL1: neurodevelopmental disorder with gait disturbance, dysmorphic facies, and behavioral abnormalities, X-linked (OMIM:301094, 1/7)
- TCF4: Pitt-Hopkins syndrome (OMIM:610954, 4/4); Pitt-Hopkins syndrome (ORPHA:2896, very frequent)
- TECPR2: hereditary spastic paraplegia 49 (OMIM:615031, 5/5)
- TERC: Idiopathic pulmonary fibrosis (ORPHA:2032, frequent)
- TERT: Idiopathic pulmonary fibrosis (ORPHA:2032, frequent); pulmonary fibrosis and/or bone marrow failure, Telomere-related, 1 (OMIM:614742, 35/134)
- TFAP2A: branchiooculofacial syndrome (OMIM:113620)
- TGFB1: Cystic fibrosis (ORPHA:586, occasional)
- TGIF1: Midline interhemispheric variant of holoprosencephaly (ORPHA:93926, frequent); Lobar holoprosencephaly (ORPHA:93924, frequent); Alobar holoprosencephaly (ORPHA:93925, frequent); 1 more
- TIMM22: combined oxidative phosphorylation deficiency 43 (OMIM:618851, 1/1)
- TMEM270: Williams syndrome (ORPHA:904, occasional)
- TMEM94: intellectual developmental disorder with cardiac defects and dysmorphic facies (OMIM:618316, 1/10)
- TMTC3: Periventricular nodular heterotopia (ORPHA:98892, very frequent)
- TOP3A: microcephaly, growth restriction, and increased sister chromatid exchange 2 (OMIM:618097, 2/5)
- TRA2B (transformer 2 beta homolog): Ramond-Elliott neurodevelopmental syndrome (OMIM:621421, 1/11)
- TRAK1 (trafficking kinesin protein 1): Non-specific early-onset epileptic encephalopathy (ORPHA:442835, occasional)
- TRAPPC12: Early-onset progressive encephalopathy-hearing loss-pons hypoplasia-brain atrophy syndrome (ORPHA:500144, frequent)
- TRIP4: Congenital muscular dystrophy-respiratory failure-skin abnormalities-joint hyperlaxity syndrome (ORPHA:486815, frequent)
- TRMT10C: combined oxidative phosphorylation defect type 30 (OMIM:616974, 1/2)
- TRPV6: hyperparathyroidism, transient neonatal (OMIM:618188, 1/6)
- TSEN15 (tRNA splicing endonuclease subunit 15): Pontocerebellar hypoplasia type 2 (ORPHA:2524, frequent)
- TSEN2: Pontocerebellar hypoplasia type 2 (ORPHA:2524, frequent)
- TSEN34: Pontocerebellar hypoplasia type 2 (ORPHA:2524, frequent)
- TSEN54: Pontocerebellar hypoplasia type 2 (ORPHA:2524, frequent)
- TSPYL1: sudden infant death-dysgenesis of the testes syndrome (OMIM:608800); Sudden infant death-dysgenesis of the testes syndrome (ORPHA:168593, very frequent)
- TWIST1: Sweeney-Cox syndrome (OMIM:617746, 1/2)
- TWNK: Autosomal dominant progressive external ophthalmoplegia (ORPHA:254892, occasional)
- TYMP (thymidine phosphorylase): Mitochondrial neurogastrointestinal encephalomyopathy (ORPHA:298, very frequent)
- TYMS: digenic dyskeratosis congenita (OMIM:620040, 1/10)
- UBA5: Non-specific early-onset epileptic encephalopathy (ORPHA:442835, occasional); developmental and epileptic encephalopathy, 44 (OMIM:617132, 1/9)
- UBE4B: 1p36 deletion syndrome (ORPHA:1606, frequent)
- UFC1: neurodevelopmental disorder with spasticity and poor growth (OMIM:618076, 1/8)
- UFD1: 22q11.2 deletion syndrome (ORPHA:567, occasional)
- UFSP2: Non-specific early-onset epileptic encephalopathy (ORPHA:442835, occasional)
- UNC13A: neurodevelopmental disorder with speech delay, movement abnormalities, and seizures (OMIM:621456, 2/2); neurodevelopmental disorder with hypotonia, epilepsy, and absent speech (OMIM:621455, 3/3)
- USP7: Hao-Fountain syndrome due to 16p13.2 microdeletion (ORPHA:500055, frequent)
- USP9X (ubiquitin specific peptidase 9 X-linked): intellectual developmental disorder, X-linked 99 (OMIM:300919, 1/5)
- VPS35L: 3C syndrome (ORPHA:7, occasional)
- VPS37D: Williams syndrome (ORPHA:904, occasional)
- WAC: Facial dysmorphism-developmental delay-behavioral abnormalities syndrome due to WAC point mutation (ORPHA:466950, occasional)
- WARS2: Infantile dystonia-parkinsonism (ORPHA:238455, frequent)
- WASHC5: 3C syndrome (ORPHA:7, occasional)
- WDR26: Intellectual disability-seizures-abnormal gait-facial dysmorphism syndrome (ORPHA:513456, occasional); Skraban-Deardorff syndrome (OMIM:617616, 5/13)
- WDR83OS (WD repeat domain 83 opposite strand): neurodevelopmental disorder with variable familial hypercholanemia (OMIM:621016, 3/9)
- WHCR: Wolf-Hirschhorn syndrome (OMIM:194190)
- WNK1: neuropathy, hereditary sensory and autonomic, type 2A (OMIM:201300)
- YWHAG: Non-specific early-onset epileptic encephalopathy (ORPHA:442835, occasional)
- YWHAZ (tyrosine 3-monooxygenase/tryptophan 5-monooxygenase activation protein zeta): Popov-Chang syndrome (OMIM:618428, 1/1)
- ZBTB18: intellectual developmental disorder, autosomal dominant 22 (OMIM:612337, 1/1)
- ZBTB7A: macrocephaly, neurodevelopmental delay, lymphoid hyperplasia, and persistent fetal hemoglobin (OMIM:619769, 4/12)
- ZIC2: Midline interhemispheric variant of holoprosencephaly (ORPHA:93926, frequent); Lobar holoprosencephaly (ORPHA:93924, frequent); Alobar holoprosencephaly (ORPHA:93925, frequent); 1 more
- ZMYM3: intellectual developmental disorder, X-linked 112 (OMIM:301111, 4/4)
- ZNF699: DEGCAGS syndrome (OMIM:619488, 1/13)
- ZSWIM6: neurodevelopmental disorder with movement abnormalities, abnormal gait, and autistic features (OMIM:617865, 4/7)
